positive T cell selection
Bos taurus, Gene Ontology annotations

The process of sparing immature T cells which react with self-MHC protein complexes with low affinity levels from apoptotic death.

Identifier: GO:0043368
Synonyms: positive T lymphocyte selection; positive T-cell selection; positive T-lymphocyte selection
Parent terms: is a T cell selection
Child terms with annotated genes: CD4-positive or CD8-positive, alpha-beta T cell lineage commitment (9); positive thymic T cell selection (5)
Aspect: biological process
Evidence codes: ISS sequence or structural similarity

Genes annotated directly (1):
- THEMIS (thymocyte selection associated): involved in, ISS

Further genes annotated to more specific terms (13):
BATF, STAT3, CTSV, MTOR, CD3E, TBX21, CD3G, ZAP70, IRF4, SHH, LY9, IL6, CD3D
